Disease: atransferrinemia
Species: Mus musculus
Database: Rat Genome Database disease ontology annotations
Description: A metal metabolism disorder that is characterized by transferrin deficiency, microcytic anemia, and iron loading, and has material basis in autosomal recessive inheritance of homozygous or compound heterozygous mutation in the structural gene for transferrin (TF) on chromosome 3q22.
Identifier: DOID:0050649
Synonyms: Congenital Atransferrinemia; Familial hypotransferrinemia; TF-RELATED CONDITION
Parent terms: is a autosomal recessive disease; is a metal metabolism disorder
Evidence codes: IAGP association of genotype and phenotype; IEP expression pattern; ISO sequence orthology

Genes annotated directly (2):
- Trf (transferrin): IAGP from MouseDO; ISO from OMIM; ISO from CTD PMID:11110675; 1 more
- Hamp (hepcidin antimicrobial peptide): treatment, IEP PMID:20956801
